# 15548366-Table3

Organism: Homo sapiens
Source: Harmonizome dataset GeneSigDB Published Gene Signatures
Set type: PubMedID
Association: gene-PubMedID associations by PubMedID of publication reporting gene signature
Measurement: association by data aggregation

Genes (36):
GATA2, TCF7L1, TCF21, PDLIM3, SH2B1, SH3BP1, MAP3K8, GAS1, ARHGDIA, ARHGDIG, ATM, HNF1B, MAP3K5, MAP3K4, MAP2K6, RAB33B, TMEM205, RAB11A, PIGF, EID1, LMO4, RHOB, SH3BGR, SMAD2, TBX2,
CCNG1, RBBP7, GATA4, RAB9A, LASP1, LMO1, GATA3, SH3GL2, SH3GL3, NDRG2, RBL2

Study: PMID:15548366
Link: http://genesigdb.org/genesigdb/signaturedetail.jsp?signatureId=15548366-Table3
